retinitis pigmentosa 61
Rattus norvegicus, Rat Genome Database disease ontology annotations

A retinitis pigmentosa that has material basis in mutation in the CLRN1 gene on chromosome 3q25.

Identifier: DOID:0110373
Synonyms: RP61
Parent terms: is a retinitis pigmentosa
Evidence codes: ISO sequence orthology

Genes annotated directly (1):
- Clrn1 (clarin 1): ISO from OMIM; ISO from ClinVar PMID:11524702
